# HES7 (hes family bHLH transcription factor 7)

Organism: Homo sapiens
Source: ChEA3 tissue library, liver
Content: genes co-expressed with the factor in samples of this tissue

Co-expressed genes (300):
C19orf48P, RPL21, TMC5, ZNF75A, RABGGTB, RBMX, CTC1, SCAND3, NPM1P14, DKC1, TAF1D, FSD2, SETP5, GNL3, CCAR1, NDUFS7, EIF4A2, CCNL1, CSKMT, CDC5L, HINT3, UBAP2, SNHG32, NOP56, COX7C,
RPL23A, EMC3-AS1, RP1-232L22__B.1, HNRNPA1P12, SPPL2B, FTH1P10, RP11-618P17.4, ZMYM2, RACK1, HAUS6P3, RPL17, ADCY9, FCGR2A, EEF1A1P2, RP1-317E23.6, DDX39B, TMEM107, DDX10P2, UBQLN4P1, RP11-701H24.9, TPI1P3, ZNF638, FTH1P11, NOP58, RANBP1,
BLTP3A, GXYLT1P6, NAMPTP1, RPL7P21, RP11-340I6.6, RP3-472M2.2, ATP5F1AP2, AC136616.1, RPL3, PCDHB12, CA15P2, RP11-290H9.2, FKBP4P2, CHTF8P1, SAP18P2, ATP1B3P1, EFCAB14P1, RP11-488C13.1, RP11-347H15.2, HIGD1AP18, SLC25A38P1, DOCK11P1, SEPHS1P4, SIAE, ABC13-47656900H15.1,
BRD7P2, SLC31A1P1, ACTG1P22, RTN3P1, AC126365.1, FHP1, RBM17P1, RP11-47G11.2, CTD-2666L21.3, SPHAR, HOATZ, IL6STP1, PHB2, AC090602.2, RP11-82K18.2, AC005822.1, RPL9P28, RPS10P3, PPP1R42, MATN4, CNOT6LP1, UST, RP11-241F15.10, RP3-514P16.1, ATF4P4,
PDCD6IPP1, FAM120A2P, RWDD4P1, TTC16, RPS4XP22, CTD-2554C21.1, RPL32, HSP90AA2P, RP11-136C24.3, UBE2MP1, DCANP1, CEP83, GAPDHP58, RP11-674I16.2, KRT18P29, GXYLT1P5, TRIM72, KRT8P2, EEF1A1P19, PDSS1P1, PDGFRL, WBP11P1, NRBF2P5, PPIL6, RASGEF1C,
FAM221B, PMS2P9, PCMTD1P7, NF1P12, RP11-257I8.1, RPS18P1, RP11-455B2.9, LYPLA2P1, NTN3, RP11-182I10.1, SDHCP4, EIF4A1P13, GPRASP3P1, CTD-2647E9.1, CTB-158E9.2, AC007229.3, KLHL2P1, KXD1, AC010522.1, ZNF688, RHOT1P1, PDCD5P1, DPP9, RP11-358L22.2, AP000721.4,
FEM1AP1, RBMS2P1, RP11-34P1.1, RP11-51L5.7, HSP90AA4P, WBP1, RP11-514O12.4, HSPD1P2, AAK1, RP11-188I24.1, ERICH6B, CACNG2, RP11-700P18.1, SYCP3, PCNX2, RP5-994D16.11, RPL12P16, RPS8, EXD1, TRO, AC005722.4, RP4-785G19.2, PNRC2P1, BNIP3P1, UBE4B,
ALG1L7P, HSP90AA5P, SYCE2, IL9RP3, MTND5P12, MRPS12, RP11-564A8.4, HMGN1P14, RP11-667M19.4, HNRNPA3P10, ZXDA, ESRRAP1, AC092066.6, NOP53, CACNA1A, EYA1, RP11-603B24.2, TLE1P1, RP11-173G21.1, RP11-446E9.1, RP11-386M24.4, RP4-604G5.3, RP11-43P5.1, RP11-456J20.1, RP11-729L2.2,
RPS2P45, YTHDF2P1, MXRA5Y, CH17-385C13.2, C10orf62, C19orf44, H4C16, CD3G, LLNLF-187D8.1, RPL7P9, RP4-791K14.2, MTX1LP, RP11-93O17.2, RP11-468E2.2, HS6ST1P1, SPATA1, RNASEH2B, SENP2, ADRB1, CIMAP1A, CDKL1, SYT14, CCDC121, CUL9, FAM185BP,
RPL14P1, GBP1P1, MYOG, CELF5, RP1-179N16.3, MIMS1, CSF2RA, CABLES1, DCUN1D3, BCDIN3D, CTD-2583A14.10, ZNF66, MAGED4, FOXK1, KIF3B, EIF4A1, WDR74, PIGX, SERAC1, MTHFD2P1, PPM1N, UBTFL9, C12orf57, RP11-540D14.8, RP11-112L18.1,
GALK2, FAM110D, EFCAB10, GPR85, SCN2B, RP11-154D6.2, CYP4F11, BNIP3P42, RP11-820K3.2, ZNF284, DCLRE1C, ALG14, CTC-554D6.1, KCNG4, OTUD6A, TIAL1, RPGRIP1, DLEC1, AC004386.4, SAMD15, RIN2, FAM186B, PCDHB1, LRRC37A, FBXL17,
NEK8, ZNF652, ZDHHC15, LRRIQ4, OR7E148P, PCNPP3, MS4A6E, CCDC27, AC144530.1, GCM1, EFR3B, GRIA4, RP5-928E24.4, H4C2, RPL7L1P2, USF1, DNAJB5P1, ZNF333, CH507-42P11.1, ZZEF1, RPL7P15, TRIML2, ARHGAP44, CDC42SE1, CTD-2062F14.2
